SLC35A3
Homo sapiens, miEAA, NPInter mature

microRNAs (9):
- hsa-miR-188-3p
- hsa-miR-103a-2-5p
- hsa-miR-876-5p
- hsa-miR-4319
- hsa-miR-125a-3p
- hsa-miR-3167
- hsa-miR-6866-3p
- hsa-miR-125b-5p
- hsa-miR-155-3p
